negative regulation of vasculogenesis
Rattus norvegicus, Gene Ontology annotations

Any process that stops, prevents or reduces the frequency, rate or extent of vasculogenesis.

Identifier: GO:2001213
Synonyms: negative regulation of vascular morphogenesis
Parent terms: is a negative regulation of cell differentiation; is a regulation of vasculogenesis
Regulates: negatively regulates vasculogenesis
Aspect: biological process
Evidence codes: ISO sequence orthology

Genes annotated directly (2):
- Rtn4 (reticulon 4): involved in, ISO
- Ucn2 (urocortin 2): involved in, ISO
